Organism: Homo sapiens
Source: Harmonizome dataset HuGE Navigator Gene-Phenotype Associations
Set type: phenotype
Association: gene-phenotype associations by automated GWAS curation
Measurement: genetic association by text-mining

Genes (46):
- ABCB1 (ATP binding cassette subfamily B member 1)
- ACACA (acetyl-CoA carboxylase alpha)
- AGTR1 (angiotensin II receptor type 1)
- AGTR2 (angiotensin II receptor type 2)
- ATM (ATM serine/threonine kinase)
- ATP1A1 (ATPase Na+/K+ transporting subunit alpha 1)
- ATP2B3 (ATPase plasma membrane Ca2+ transporting 3)
- AXIN1 (axin 1)
- BRAF (B-Raf proto-oncogene, serine/threonine kinase)
- CACNA1D (calcium voltage-gated channel subunit alpha1 D)
- CCN5 (cellular communication network factor 5)
- CDK4 (cyclin dependent kinase 4)
- CDKN2A (cyclin dependent kinase inhibitor 2A)
- CDKN2B (cyclin dependent kinase inhibitor 2B)
- COL18A1 (collagen type XVIII alpha 1 chain)
- CTNNB1 (catenin beta 1)
- CYP11B1 (cytochrome P450 family 11 subfamily B member 1)
- CYP11B2 (cytochrome P450 family 11 subfamily B member 2)
- CYP2B6 (cytochrome P450 family 2 subfamily B member 6)
- DAXX (death domain associated protein)
- DKK3 (dickkopf Wnt signaling pathway inhibitor 3)
- DOT1L (DOT1 like histone lysine methyltransferase)
- EGFR (epidermal growth factor receptor)
- FGF9 (fibroblast growth factor 9)
- FGFR1 (fibroblast growth factor receptor 1)
- FRS2 (fibroblast growth factor receptor substrate 2)
- GNAS (GNAS complex locus)
- HLA-DRB1 (major histocompatibility complex, class II, DR beta 1)
- KCNJ3 (potassium inwardly rectifying channel subfamily J member 3)
- KCNJ5 (potassium inwardly rectifying channel subfamily J member 5)
- KRAS (KRas proto-oncogene, GTPase)
- MED12 (mediator complex subunit 12)
- MEN1 (menin 1)
- MYC (MYC proto-oncogene, bHLH transcription factor)
- PDE11A (phosphodiesterase 11A)
- PDE8B (phosphodiesterase 8B)
- PIK3CA (phosphatidylinositol-4,5-bisphosphate 3-kinase catalytic subunit alpha)
- PRKACA (protein kinase cAMP-activated catalytic subunit alpha)
- PRKAR1A (protein kinase cAMP-dependent type I regulatory subunit alpha)
- RB1 (RB transcriptional corepressor 1)
- SFRP1 (secreted frizzled related protein 1)
- TCF7 (transcription factor 7)
- TERT (telomerase reverse transcriptase)
- TP53 (tumor protein p53)
- WNT4 (Wnt family member 4)
- ZNRF3 (zinc and ring finger 3)

Gene list: Adrenal Cortex Neoplasms
